# ICD10:O723

Organism: Homo sapiens
Source: DISEASES (Jensen lab), knowledge channel; confidence from 1 to 5

Genes annotated directly: confidence 5, MedlinePlus (18):
ADAMTS13, F10, F11, F13A1, F13B, F7, FGA, FGB, FGG, GP6, ITGA2B, ITGB3, KAT6B, MYH9, NBEAL2, SERPINC1, STIM1, VWF

Genes annotated directly: confidence 4, UniProtKB-KW (4):
F9 HRG THBD PLG

Genes annotated directly: confidence 5, MedlinePlus | confidence 4, UniProtKB-KW (7):
F2 F5 GP1BA GP1BB GP9 PROC PROS1
